Congenital small ears
Homo sapiens, DisGeNET, all sources

UMLS: C0152423
Class: Congenital Abnormality

Score 0.3 or more (41):
HOXA2 FGFR2 EFTUD2 CDC6 DHODH EYA1 FGFR3 ORC1 ORC4 SALL1 SIX1 TCOF1 TFAP2A POLR1C SF3B4 ORC6 POLR1D CHD7 CDT1 HMX1 BMP5 EVC GSC NKX3-2 EDNRA
FGF10 GNAI3 OTX2 PLCB4 KDM6A KMT2D EIF4A3 WIF1 GRIP1 LEMD3 TWSG1 FRAS1 SIX5 FREM2 FOXI3 GDF6

Score 0.1 to 0.3 (85):
FGF3 AGA RERE ATRX BMP2 DYRK1A BPTF FKTN GABRD GATA1 GBA1 GLI3 HNRNPK HOXA13 HSPA9 LETM1 SMAD4 MCM5 KMT2A MSX2 PAK1 PBX1 PCNT PEX6 PIK3CA
PLEC POLE PSMD12 RPS28 SKI TWIST1 NSD2 NELFA WNT3 PCGF2 RBM10 CDC45 KCNAB2 TP63 DCHS1 LARGE1 COG1 CHST3 SKIC3 SEMA3E MED12 ZMPSTE24 POMT1 STAG2 MAPRE2
CNOT1 ADNP PIGN POLR1A POC1A AUTS2 B3GAT3 INTU POMT2 PAM16 GMNN ABHD5 NIN DACT1 ASXL2 MBD5 LMBRD1 CPAP HDAC8 KIF15 PRDM16 FKRP FAT4 FBXO11 LAS1L
RSPRY1 TSR2 HS6ST2 TWIST2 AMER1 ASXL1 KCTD1 RSPO2 CRPPA RNU4ATAC

Score below 0.1, mostly text-mined (11):
- ATR (ATR checkpoint kinase)
- CACNA1D (calcium voltage-gated channel subunit alpha1 D)
- HOXA1 (homeobox A1)
- RPS19 (ribosomal protein S19)
- PRKRA (protein activator of interferon induced protein kinase EIF2AK2)
- SIX2 (SIX homeobox 2)
- EVC2 (EvC ciliary complex subunit 2)
- MIR200C (microRNA 200c)
- MIR203A (microRNA 203a)
- MIR451A (microRNA 451a)
- MIR193B (microRNA 193b)
